Organism: Rattus norvegicus
Source: Gene Ontology annotations
Aspect: molecular function
Evidence codes: IEA electronic annotation; ISO sequence orthology

Genes annotated directly (3):
- Cdc20 (cell division cycle 20): enables, IEA
- Fbxw7 (F-box and WD repeat domain containing 7): enables, IEA; ISO
- Fzr1 (fizzy and cell division cycle 20 related 1): enables, IEA

Genes annotated directly: enables, ISO (5):
- Ube2l3 (ubiquitin-conjugating enzyme E2L 3)
- Cbx8 (chromobox 8)
- Ring1 (ring finger protein 1)
- Ube2n (ubiquitin-conjugating enzyme E2N)
- Bmi1 (BMI1 proto-oncogene, polycomb ring finger)

Shown not to apply (1):
- Pcgf2 (polycomb group ring finger 2): enables, ISO

Further genes annotated to more specific terms (9):
Btrc, Cdkn1b, Entrep1, Pex12, Pin1, Pten, Rbck1, Skp1, Trib3

GO term: ubiquitin-protein transferase activator activity
Binds to and increases the activity of a ubiquitin-protein transferase.
Identifier: GO:0097027
Parent terms: is a enzyme activator activity; is a ubiquitin-protein transferase regulator activity
Child terms with annotated genes: ubiquitin ligase activator activity (11)
